Organism: Xenopus tropicalis
Source: Alliance of Genome Resources disease annotations
Evidence codes: IEA electronic annotation

Associated genes (1):
- hmx1 (H6 family homeobox 1): implicated via orthology, IEA based on HMX1 (Hsa), Hmx1 (Mmu)

Disease: oculoauricular syndrome
A syndrome characterized by microcornea, microphthalmia, anterior-segment dysgenesis, cataract, coloboma of various parts of the eye, abnormalities of the retinal pigment epithelium, and rod-cone dystrophy and a particular cleft ear lobule.
Identifier: DOID:0060482
Synonyms: HMX1-RELATED CONDITION; microphthalmia, microcornea, anterior segment dysgenesis, cataract, ocular coloboma, retinal pigment epithelium abnormalities, rod-cone dystrophy, and anomalies of the external ear; OCACS; SCHORDERET-MUNIER-FRANCESCHETTI SYNDROME
Parent terms: is a syndrome; is a Eye Abnormalities
